# LINC01799

Organism: Homo sapiens
Source: Enrichr library lncHUB lncRNA Co-Expression
Set type: genes whose expression correlates most with the named gene across public RNA-seq samples
Resource: https://amp.pharm.mssm.edu/lnchub/

Genes (100):
BEND2, ADAMTS19, PLN, CHRDL2, FBXL22, PPP1R12B, TAF10, MYL6B, LMOD1, SMC2, GBX1, LHX5, PGM5, JPH2, ETDB, HOXB6, DCX, CNN1, SSTR2, KANK2, ERLN, NDE1, MRGPRF, POPDC2, CUEDC1,
SCTR, ASB2, KCNMA1, ASRGL1, ILK, STX18, RSPO3, OSTN, ACTA2, HSPB6, CACNA1C, TCF23, TSPAN2, ITGA8, HOXB5, CHRM2, RAB23, KCNMB1, MEIS1, MYH11, ANGPTL1, SMOC2, TGFB1I1, SERTM2, OR2C1,
SPEG, C6orf58, FAM204A, PRSS12, PIK3R1, CSRP1, PKIG, GPR142, ETDA, DES, PCSK7, MYL9, TTC21A, SKAP1, PRDX6, DACT3, ITGB1BP2, RAI2, TPM2, HOXA11, ACTG2, TMEM200B, FOXJ1, NKX6-3, TRPM5,
HOXB8, NFATC1, MINDY3, HEY2, MYOCD, SOX17, PDLIM7, SMTN, PDZRN3, CBY1, TES, ASB5, MORN5, METTL24, PRL, EYA2, CIROZ, MYLK, EMX2, RNF150, BAG2, ISOC1, MPPED2, FILIP1, RNF183
